TMEM263
Homo sapiens, miEAA, miRTarBase mature

microRNAs (9):
- hsa-miR-6878-3p
- hsa-miR-218-2-3p
- hsa-miR-124-3p
- hsa-miR-487b-5p
- hsa-miR-758-5p
- hsa-miR-584-5p
- hsa-miR-340-5p
- hsa-miR-373-3p
- hsa-miR-487a-5p
